Set: Chromosomal anomalies and genetic disorders
Species: Homo sapiens
Database: Enrichr library PheWeb 2019
Set type: genes mapped to variants associated with a trait
Resource: http://pheweb.sph.umich.edu/

Genes (14):
- USP41P (ubiquitin specific peptidase 41, pseudogene)
- ZNF608 (zinc finger protein 608)
- ANKRD36 (ankyrin repeat domain 36)
- PPP2R5C (protein phosphatase 2 regulatory subunit B'gamma)
- RAPGEF4 (Rap guanine nucleotide exchange factor 4)
- INTU (inturned planar cell polarity protein)
- GABRB2 (gamma-aminobutyric acid type A receptor subunit beta2)
- CADM2 (cell adhesion molecule 2)
- ZNF474 (zinc finger protein 474)
- FAM230A (family with sequence similarity 230 member A)
- RIMS1 (regulating synaptic membrane exocytosis 1)
- UMODL1 (uromodulin like 1)
- TRIB1 (tribbles pseudokinase 1)
- CASZ1 (castor zinc finger 1)
